Organism: Bos taurus
Source: Gene Ontology annotations
Aspect: molecular function
Evidence codes: IBA biological aspect of ancestor; IEA electronic annotation; ISS sequence or structural similarity

Genes annotated directly (3):
- EOGT (EGF domain specific O-linked N-acetylglucosamine transferase): enables, IEA; ISS; IBA
- OGT (O-linked N-acetylglucosamine (GlcNAc) transferase): enables, IEA; IBA
- POMGNT2 (protein O-linked mannose N-acetylglucosaminyltransferase 2 (beta 1,4-)): enables, IBA

GO term: protein O-acetylglucosaminyltransferase activity
Catalysis of the reaction: UDP-N-acetyl-D-glucosamine + [protein]-L-serine = UDP + [protein]-3-O-(N-acetyl-D-glucosaminyl)-L-serine, or UDP-N-acetyl-D-glucosamine + [protein]-L-threonine = UDP + [protein]-3-O-(N-acetyl-D-glucosaminyl)-L-threonine.
Identifier: GO:0097363
Synonyms: O-GlcNAc transferase; O-linked N-acetylglucosaminyltransferase; OGTase; protein O-GlcNAc transferase activity; UDP-N-acetyl-D-glucosamine:protein-O-beta-N-acetyl-D-glucosaminyl transferase
Parent terms: is a acetylglucosaminyltransferase activity; is a catalytic activity, acting on a protein
